Set: negative regulation of carbohydrate metabolic process
Species: Homo sapiens
Database: Harmonizome dataset GO Biological Process Annotations 2015
Description: Any process that stops, prevents, or reduces the frequency, rate or extent of the chemical reactions and pathways involving carbohydrate. (Gene Ontology, GO_0045912)
Link: http://amigo.geneontology.org/amigo/term/GO:0045912
Set type: biological process

Genes (40):
ENPP1, C1QTNF12, ACER2, TINF2, TGFB1, INPP5K, GSK3A, FOXA2, PRKN, PASK, PPARGC1A, AP2A1, FBP1, DDIT4, GCK, RANBP2, GRB10, TMEM59, ADIPOQ, SERPINA12, INS, CLTC, LEPR, IER3, IL6,
MIDN, GCKR, C1QTNF3, MTCL2, OGA, GFPT1, PLEK, HDAC4, CLK2, PPARA, STAT3, GSK3B, SELENOS, COX11, ADRA1B
